Organism: Sus scrofa
Source: Gene Ontology annotations
Aspect: biological process
Evidence codes: IBA biological aspect of ancestor; IEA electronic annotation

Genes annotated directly: involved in, IBA (17):
ANKRD6, PARD6B, F1RSX1, SPINT2, A0A287ARP2, RRAS2, RAC2, FRY, MRAS, RHOBTB1, RRAS, RAC3, RERG, FSCN2, PARD6A, PARD6G, KIAA1614

Genes annotated directly: involved in, IEA (6):
- PARD3
- PRICKLE1
- CRB1
- DCHS2 (dachsous cadherin-related 2)
- DLG5 (discs large MAGUK scaffold protein 5)
- ACTB (actin beta)

Further genes annotated to more specific terms (75):
PARD3B, KIF2C, NDC80, SDCCAG8, PARVB, ALPK2, KAT5, UBXN2B, PRKCZ, EPHB1, GPSM1, GPSM2, RHOJ, HTT, ARL14, CRB2, MISP, PALS1, CDK5RAP2, MYO9A, PRKCI, CENPA, ARHGAP35, AQP1, MARK2,
LLGL2, PKHD1, FRMD4B, FAM89B, GJA1, NSFL1C, SCRIB, FBF1, PARVG, SPDL1, RAB11FIP2, CKAP5, MYO18A, RHOA, CDC42, MOS, AMOTL2, AMOT, BRSK1, CLASP1, PHLDB2, NUMA1, SKA3, SKA2, FRMD4A,
STK11, DLG1, SKA1, CCL19, CLASP2, SH3BP1, ZW10, FERMT1, ATN1, RHOU, BRSK2, SYNE4, PAFAH1B1, HDAC3, INPPL1, AMOTL1, ERBIN, RHOV, SIPA1L3, ITGB1, DCTN1, ARHGEF2, MTCL1, ENKD1, CCDC66

GO term: establishment or maintenance of cell polarity
Any cellular process that results in the specification, formation or maintenance of anisotropic intracellular organization or cell growth patterns.
Identifier: GO:0007163
Parent terms: is a cellular process
Child terms with annotated genes: establishment or maintenance of polarity of embryonic epithelium (1); establishment of cell polarity (66); maintenance of cell polarity (3); establishment or maintenance of cytoskeleton polarity (5); establishment or maintenance of bipolar cell polarity (17); establishment or maintenance of monopolar cell polarity (6); establishment or maintenance of cell polarity regulating cell shape (2)
